Clopidogrel bisulfate
Homo sapiens, DSigDB

Evidence: PubChem bioassay activity

Targets (1):
- ESR1 (estrogen receptor 1): Potency 10.6717 uM; Ratio Potency (uM) 10.6717 uM; Potency 21.1317 uM
